# Papillary fibroblast, Dermal papilla

Organism: Mus musculus
Source: CellMarker 2.0
Tissue: Dermal papilla
Condition: normal

Marker genes (1):
- Dpp4 (dipeptidylpeptidase 4): experiment (PMID 32755548)

Papers: Distinct Regulatory Programs Control the Latent Regenerative Potential of Dermal Fibroblasts during Wound Healing. Cell stem cell 2020 (PMID 32755548)
